Relations of Homo sapiens PLEKHH2 in MSigDB transcription factor motif sets, through Pathway Commons

PLEKHH2 has its expression controlled by ELF1; ELK1; ETS1; ETS2; FOXF2; IRF1; RORA; SMAD3; STAT6.